Organism: Rattus norvegicus
Source: miEAA, miRWalk Pathways mature

microRNAs (26):
- rno-miR-30b-5p
- rno-miR-21-5p
- rno-miR-322-5p
- rno-miR-9a-5p
- rno-miR-214-3p
- rno-miR-30c-5p
- rno-miR-384-5p
- rno-miR-99a-5p
- rno-miR-182
- rno-miR-30d-5p
- rno-miR-206-3p
- rno-miR-34a-5p
- rno-miR-320-3p
- rno-miR-378a-3p
- rno-miR-331-3p
- rno-miR-96-5p
- rno-miR-1-3p
- rno-miR-132-3p
- rno-miR-494-3p
- rno-miR-30e-5p
- rno-miR-208a-3p
- rno-miR-16-5p
- rno-miR-30a-5p
- rno-miR-133b-3p
- rno-miR-15a-5p
- rno-miR-290

microRNA set: rno05218 Melanoma
